Compounds and their targets, DGIdb
Organism: Homo sapiens
Each line gives the genes, then the name.

RPE65 (TTD) -> TGAAG-76
RPE65 (inhibitor; ChEMBL) -> EMIXUSTAT HYDROCHLORIDE
RPE65 (inhibitor; ChEMBL, TTD) -> EMIXUSTAT
RPE65 (positive modulator; ChEMBL, TTD) -> VORETIGENE NEPARVOVEC
RPS2 (NCI) -> RECOMBINANT FIBROBLAST GROWTH FACTOR 3
RPS27 (TTD); EIF2AK3 (TTD) -> Tricyclic isoxazoloquinazoline derivative 2
RPS27 (TTD); EIF2AK3 (TTD) -> Tricyclic isoxazoloquinazoline derivative 3
RPS27 (TTD); EIF2AK3 (TTD) -> Tricyclic isoxazoloquinazoline derivative 4
RPS6KA1 (DTC); RPS6KA3 (DTC) -> SL-0101
RPS6KA1 (TTD) -> Pyrrolo[2,3-d]pyrimidine derivative 1
RPS6KA1 (TTD) -> 1,6-diazanaphthalenes and pyrido[2,3-d] pyrimidine derivative 2
RPS6KA1 (TTD) -> Heterocyclic derivative 26
RPS6KA1 (TTD) -> Pyrrolo[2,3-d]pyrimidine derivative 2
RPS6KA1 (TTD) -> 1,6-diazanaphthalenes and pyrido[2,3-d] pyrimidine derivative 1
RPS6KA1 (inhibitor; GuideToPharmacology); ROCK1 (inhibitor; GuideToPharmacology) -> GSK429286A
RPS6KA2 (TTD) -> Indole-based analog 14
RPS6KA2 (TTD) -> Pyrrolo[2,3-d]pyrimidine derivative 35
RPS6KA2 (TTD); CHEK2 (TTD) -> PMID27410995-Compound-Figure3j
RPS6KA3 (DTC) -> TCMDC-124242
RPS6KA3 (inhibitor; GuideToPharmacology) -> FMK
RPS6KA3 (inhibitor; GuideToPharmacology) -> BIX 02565
RPS6KA4 (inhibitor; GuideToPharmacology); MAPKAPK2 (inhibitor; GuideToPharmacology) -> COMPOUND 8 [PMID: 17480064]
RPS6KA5 (inhibitor; GuideToPharmacology) -> SB-747651A
RPS6KA5 (inhibitor; GuideToPharmacology) -> COMPOUND 24 [PMID: 15955699]
RPS6KB1 (TTD) -> PMID27410995-Compound-Figure3c
RPS6KB1 (TTD) -> Pyrimido[4,5-d] pyrimidines and pyrido[4,3-d] pyrimidine derivative 1
RPS6KB1 (TTD) -> PMID27410995-Compound-Figure3k
RPS6KB1 (TTD); AKT3 (TTD) -> P70S6K/AKT INHIBITOR M-2698
RPS6KB1 (inhibitor; ChEMBL, TTD) -> LY-2584702
RPS6KB1 (inhibitor; GuideToPharmacology) -> GLXC-26326
RPS6KB1 (inhibitor; GuideToPharmacology) -> LY2584702
RPSA (inhibitor; ChEMBL); MRPL36 (inhibitor; ChEMBL) -> CHLORAMPHENICOL SODIUM SUCCINATE
RPSA (inhibitor; ChEMBL); MRPL36 (inhibitor; ChEMBL) -> DALFOPRISTIN
RPSA (inhibitor; ChEMBL); MRPL36 (inhibitor; ChEMBL) -> RADEZOLID
RPSA (inhibitor; ChEMBL); MRPL36 (inhibitor; ChEMBL) -> ERYTHROMYCIN GLUCEPTATE
RPSA (inhibitor; ChEMBL); MRPL36 (inhibitor; ChEMBL) -> DIRITHROMYCIN
RPSA (inhibitor; ChEMBL); MRPL36 (inhibitor; ChEMBL) -> CAPREOMYCIN SULFATE
RPSA (inhibitor; ChEMBL); MRPL36 (inhibitor; ChEMBL) -> TEDIZOLID
RPSA (inhibitor; ChEMBL); MRPL36 (inhibitor; ChEMBL) -> NAFITHROMYCIN
RPSA (inhibitor; ChEMBL); MRPL36 (inhibitor; ChEMBL) -> LINCOMYCIN
